positive regulation of epithelial cell proliferation involved in wound healing
Bos taurus, Gene Ontology annotations

Any process that activates or increases the rate or extent of epithelial cell proliferation, contributing to the restoration of integrity to a damaged tissue following an injury.

Identifier: GO:0060054
Parent terms: is a positive regulation of epithelial cell proliferation; part of wound healing
Aspect: biological process
Evidence codes: IBA biological aspect of ancestor; IEA electronic annotation

Genes annotated directly (4):
- MMP12 (matrix metallopeptidase 12): involved in, IEA
- CLDN1 (claudin 1): involved in, IEA
- FZD7 (frizzled class receptor 7): involved in, IEA
- ODAM (odontogenic, ameloblast associated): involved in, IBA; IEA
